GO term: mitochondrial respiratory chain complex I assembly
Species: Xenopus tropicalis
Database: Gene Ontology annotations
Description: The aggregation, arrangement and bonding together of a set of components to form mitochondrial respiratory chain complex I.
Identifier: GO:0032981
Synonyms: mitochondrial complex I assembly; mitochondrial NADH dehydrogenase complex (ubiquinone) assembly
Parent terms: is a NADH dehydrogenase complex assembly; is a mitochondrial respiratory chain complex assembly
Aspect: biological process
Evidence codes: IBA biological aspect of ancestor; IEA electronic annotation; ISS sequence or structural similarity

Genes annotated directly (4):
- ecsit (ECSIT signalling integrator): acts upstream of or within, ISS (has input respiratory chain complex I)
- lyrm2 (LYR motif containing 2): acts upstream of or within, ISS
- ndufaf7 (NADH:ubiquinone oxidoreductase complex assembly factor 7): acts upstream of or within, ISS; IEA | involved in, IBA
- timmdc1 (translocase of inner mitochondrial membrane domain containing 1): acts upstream of or within, IEA

Genes annotated directly: acts upstream of or within, IEA | involved in, IBA (4):
ndufaf3, ndufaf4, ndufaf5, nubpl

Genes annotated directly: involved in, IBA (9):
- coa1 (cytochrome c oxidase assembly factor 1 homolog)
- foxred1 (FAD-dependent oxidoreductase domain containing 1)
- ndufaf1 (NADH:ubiquinone oxidoreductase complex assembly factor 1)
- ndufaf2 (NADH:ubiquinone oxidoreductase complex assembly factor 2)
- ndufaf6 (NADH:ubiquinone oxidoreductase complex assembly factor 6)
- ndufs4 (NADH:ubiquinone oxidoreductase subunit S4)
- ndufs7 (NADH:ubiquinone oxidoreductase core subunit S7)
- ndufs8 (NADH:ubiquinone oxidoreductase core subunit S8)
- tmem126a (transmembrane protein 126A)
